# CLEVIDIPINE

Organism: Homo sapiens
Source: Harmonizome dataset DGIdb Drug Targets 2026
Set type: drug
Association: protein-drug associations by data aggregation and curation
Measurement: association by data aggregation

Genes (7):
- SLC25A20 (solute carrier family 25 member 20)
- CACNG1 (calcium voltage-gated channel auxiliary subunit gamma 1)
- CACNA1F (calcium voltage-gated channel subunit alpha1 F)
- CACNA1D (calcium voltage-gated channel subunit alpha1 D)
- CACNA1S (calcium voltage-gated channel subunit alpha1 S)
- CACNA1C (calcium voltage-gated channel subunit alpha1 C)
- CACNA1B (calcium voltage-gated channel subunit alpha1 B)

Link: https://dgidb.org/results?searchType=drug&searchTerms=CLEVIDIPINE
